GO term: pyrimidine nucleobase transport
Species: Canis lupus familiaris
Database: Gene Ontology annotations
Description: The directed movement of pyrimidine nucleobases, one of the two classes of nitrogen-containing ring compounds found in DNA and RNA, into, out of or within a cell, or between cells, by means of some agent such as a transporter or pore.
Identifier: GO:0015855
Synonyms: pyrimidine base transmembrane transport; pyrimidine base transport
Parent terms: is a nucleobase transport
Child terms with annotated genes: uracil transport (3); thymine transport (2); pyrimidine nucleobase transmembrane transport (3)
Aspect: biological process
Evidence codes: IEA electronic annotation

Genes annotated directly (3):
- A0A8I3MH62: involved in, IEA
- A0A8I3MH80: involved in, IEA
- SLC28A3 (solute carrier family 28 member 3): involved in, IEA

Further genes annotated to more specific terms (3):
- SLC29A1 (solute carrier family 29 member 1)
- SLC29A2 (solute carrier family 29 member 2)
- SLC29A3 (solute carrier family 29 member 3)
